# BH domain binding

Organism: Caenorhabditis elegans
Source: Gene Ontology annotations
Aspect: molecular function
Evidence codes: IPI physical interaction

Binding to a Bcl-2 homology (BH) protein domain. Bcl-2-related proteins share homology in one to four conserved regions designated the Bcl-2 homology (BH) domains BH1, BH2, BH3 and BH4. These domains contribute at multiple levels to the function of these proteins in cell death and survival. Anti-apoptotic members of the Bcl-2 family have four BH domains (BH1-BH4). Pro-apoptotic members have fewer BH domains.

Genes annotated directly (1):
- ced-13 (uncharacterized protein): enables, IPI with ced-9 PMID:15605074

Further genes annotated to more specific terms (1):
- ced-4 (Cell death protein 4)

Identifier: GO:0051400
Synonyms: Bcl-2 homology domain binding
Parent terms: is a protein domain specific binding
Child terms with annotated genes: BH1 domain binding (1); BH3 domain binding (1)
